Organism: Drosophila melanogaster
Source: Alliance of Genome Resources disease annotations
Evidence codes: IEA electronic annotation

Associated genes (1):
- krz (kurtz): implicated via orthology, IEA based on SAG (Hsa)

Disease: retinitis pigmentosa 47
A retinitis pigmentosa that has material basis in mutation in the SAG gene on chromosome 2q37.
Identifier: DOID:0110369
Synonyms: RP47
Parent terms: is a retinitis pigmentosa
